Curated gene-disease associations, DisGeNET
Organism: Homo sapiens

Hypersplenism: FAS
Hypertelorism, Severe, With Midface Prominence, Myopia, Mental Retardation, And Bone Fragility: IRX5
Hypertelorism/telecanthus: ACTG1
Hypertension, Diastolic, Resistance to: KCNMB1
Hypertension, Early-Onset, Autosomal Dominant, with Severe Exacerbation in Pregnancy: NR3C2
Hypertension, Goldblatt: NOS3, TRIP11
Hypertension, Renovascular: NOS3
Hyperthyroidism, Familial Gestational: TSHR
Hyperthyroidism, Nonautoimmune: TSHR
Hyperthyroxinemia: DIO1
Hyperthyroxinemia, Familial Dysalbuminemic: ALB, PORCN
Hypertonia, Detrusor Muscle: OXT
Hypertonia, Infantile: OXT
Hypertonia, Neonatal: OXT
Hypertonia, Sphincter: OXT
Hypertonia, Transient: OXT
Hypertrichosis: SLC29A3, KCNK4
Hypertrichosis Terminalis, Generalized, with or without Gingival Hyperplasia: ABCA5
Hypertrophic Osteoarthropathy, Primary, Autosomal Dominant: HPGD, SLCO2A1
Hypertrophic cardiomyopathy and renal tubular disease due to mitochondrial DNA mutation: TRNL1
Hyperuricemia, pulmonary hypertension, renal failure, alkalosis syndrome: SARS2
Hyperuricemic Nephropathy, Familial Juvenile 1: UMOD
Hyperuricemic Nephropathy, Familial Juvenile 2: REN
Hyperventilation: AHR, VAV3
Hyperzincemia and Hypercalprotectinemia: PSTPIP1
Hypoadiponectinemia: ADIPOQ
Hypoadrenocorticism, familial: NR0B1
Hypoalbuminemia: ALB, IL6, TNFRSF1B
Hypoaldosteronism: CYP11B2
Hypoaldosteronism, Hyporeninemic: CYP11B2
Hypoalphalipoproteinemia, Familial: ABCA1, APOA1
Hypoalphalipoproteinemias: ABCA1
Hypobetalipoproteinemia, Familial, 2: ANGPTL3
Hypobetalipoproteinemia, Familial, Apolipoprotein B: APOB
Hypocalcemia: CASR, PTH, POMC
Hypocalcemia, Autosomal Dominant, with Bartter Syndrome: CASR
Hypocalciuric hypercalcemia: CASR
Hypocalciuric hypercalcemia, familial, type 1: CASR, AP2S1
Hypocatalasemia: CAT
Hypochondrogenesis: COL2A1
